Organism: Mus musculus
Source: miEAA, miRWalk GO mature

microRNAs (18):
mmu-miR-26a-5p, mmu-miR-15a-5p, mmu-miR-495-3p, mmu-miR-149-5p, mmu-miR-494-3p, mmu-miR-222-3p, mmu-let-7d-5p, mmu-miR-30a-5p, mmu-miR-181a-5p, mmu-miR-297a-5p, mmu-miR-30e-5p, mmu-miR-30d-5p, mmu-miR-124-3p, mmu-miR-221-3p, mmu-miR-340-5p, mmu-miR-206-3p, mmu-miR-381-3p, mmu-miR-34b-5p

microRNA set: GO0048170 positive regulation of long term neuronal synaptic plasticity
